Signature: Lung_Bhattacharjee01_175genes
Species: Homo sapiens
Database: GeneSigDB
Description: Supplementary Table 1. Dataset for Gene Expression 
Tissue: Lung
Study organism: Human
Platform: affy_HG-U95A
Source paper: PMID 11707567, SuppTable11

Genes (148):
- ABCC3 (ATP binding cassette subfamily C member 3)
- AC012318.1
- ACSM3 (acyl-CoA synthetase medium chain family member 3)
- ADK (adenosine kinase)
- AGER (advanced glycosylation end-product specific receptor)
- AHCYL2 (adenosylhomocysteinase like 2)
- AHNAK (AHNAK nucleoprotein)
- AKR1C2 (aldo-keto reductase family 1 member C2)
- ALDH3A2 (aldehyde dehydrogenase 3 family member A2)
- ALDH3B1 (aldehyde dehydrogenase 3 family member B1)
- AMIGO2 (adhesion molecule with Ig like domain 2)
- ANK3 (ankyrin 3)
- AOC3 (amine oxidase copper containing 3)
- APLP2 (amyloid beta precursor like protein 2)
- ASCL1 (achaete-scute family bHLH transcription factor 1)
- ATP10B (ATPase phospholipid transporting 10B (putative))
- ATP1B1 (ATPase Na+/K+ transporting subunit beta 1)
- BUB3 (BUB3 mitotic checkpoint protein)
- CALCA (calcitonin related polypeptide alpha)
- CAV1 (caveolin 1)
- CAVIN1 (caveolae associated protein 1)
- CBR1 (carbonyl reductase 1)
- CCND1 (cyclin D1)
- CCSER2 (coiled-coil serine rich protein 2)
- CD74 (CD74 molecule)
- CDC42BPA (CDC42 binding protein kinase alpha)
- CDC42EP1 (CDC42 effector protein 1)
- CDH17 (cadherin 17)
- CDK1 (cyclin dependent kinase 1)
- CDKL2 (cyclin dependent kinase like 2)
- CDX1 (caudal type homeobox 1)
- CDX2 (caudal type homeobox 2)
- CEACAM1 (CEA cell adhesion molecule 1)
- CFD (complement factor D)
- CHST3 (carbohydrate sulfotransferase 3)
- CKS2 (CDC28 protein kinase regulatory subunit 2)
- CLDN3 (claudin 3)
- CLEC3B (C-type lectin domain family 3 member B)
- COX7A1 (cytochrome c oxidase subunit 7A1)
- CPE (carboxypeptidase E)
- CSNK1D (casein kinase 1 delta)
- CTSH (cathepsin H)
- CYB5A (cytochrome b5 type A)
- CYP3A5 (cytochrome P450 family 3 subfamily A member 5)
- DDC (dopa decarboxylase)
- DGCR2 (DiGeorge syndrome critical region gene 2)
- DPYSL2 (dihydropyrimidinase like 2)
- DUSP4 (dual specificity phosphatase 4)
- ETHE1 (ETHE1 persulfide dioxygenase)
- FABP1 (fatty acid binding protein 1)
- FEN1 (flap structure-specific endonuclease 1)
- FHL1 (four and a half LIM domains 1)
- FOLR1 (folate receptor alpha)
- FOXA1 (forkhead box A1)
- FRMD4B (FERM domain containing 4B)
- GMPS (guanosine monophosphate synthase)
- GPD1L (glycerol-3-phosphate dehydrogenase 1 like)
- GPX3 (glutathione peroxidase 3)
- GRAMD4 (GRAM domain containing 4)
- GSTP1 (glutathione S-transferase pi 1)
- H2AX (H2A.X variant histone)
- HEG1 (heart development protein with EGF like domains 1)
- HEPH (hephaestin)
- HLA-DOA (major histocompatibility complex, class II, DO alpha)
- HMGB2 (high mobility group box 2)
- HSD11B2 (hydroxysteroid 11-beta dehydrogenase 2)
- HSD17B6 (hydroxysteroid 17-beta dehydrogenase 6)
- HSP90B1 (heat shock protein 90 beta family member 1)
- ICAM2 (intercellular adhesion molecule 2)
- ITGA3 (integrin subunit alpha 3)
- ITGA6 (integrin subunit alpha 6)
- KLK11 (kallikrein related peptidase 11)
- KRT20 (keratin 20)
- LGALS4 (galectin 4)
- MALL (mal, T cell differentiation protein like)
- MARCO (macrophage receptor with collagenous structure)
- MCM6 (minichromosome maintenance complex component 6)
- MECOM (MDS1 and EVI1 complex locus)
- MED13L (mediator complex subunit 13L)
- MFAP4 (microfibril associated protein 4)
- MGLL (monoglyceride lipase)
- MTMR11 (myotubularin related protein 11)
- MTRR (5-methyltetrahydrofolate-homocysteine methyltransferase reductase)
- MUC1 (mucin 1, cell surface associated)
- MYO1A (myosin IA)
- MYOF (myoferlin)
- NFYB (nuclear transcription factor Y subunit beta)
- NKX2-1 (NK2 homeobox 1)
- NOX1 (NADPH oxidase 1)
- NPEPPS (aminopeptidase puromycin sensitive)
- NQO1 (NAD(P)H quinone dehydrogenase 1)
- NR3C2 (nuclear receptor subfamily 3 group C member 2)
- ODC1 (ornithine decarboxylase 1)
- PAFAH1B3 (platelet activating factor acetylhydrolase 1b catalytic subunit 3)
- PALM2AKAP2 (PALM2 and AKAP2 fusion)
- PCNA (proliferating cell nuclear antigen)
- PCSK1 (proprotein convertase subtilisin/kexin type 1)
- PDE4D (phosphodiesterase 4D)
- PDIA3 (protein disulfide isomerase family A member 3)
- PFN2 (profilin 2)
- PGC (progastricsin)
- PHLDA2 (pleckstrin homology like domain family A member 2)
- PITRM1 (pitrilysin metallopeptidase 1)
- PLA2G10 (phospholipase A2 group X)
- PLA2G4A (phospholipase A2 group IVA)
- PLS1 (plastin 1)
- PON2 (paraoxonase 2)
- PRSS3 (serine protease 3)
- PTK2 (protein tyrosine kinase 2)
- PTK6 (protein tyrosine kinase 6)
- PTPN13 (protein tyrosine phosphatase non-receptor type 13)
- PTPN4 (protein tyrosine phosphatase non-receptor type 4)
- QKI (QKI, KH domain containing RNA binding)
- RAMP2 (receptor activity modifying protein 2)
- RET (ret proto-oncogene)
- RFC4 (replication factor C subunit 4)
- ROS1 (ROS proto-oncogene 1, receptor tyrosine kinase)
- S100P (S100 calcium binding protein P)
- SATB2 (SATB homeobox 2)
- SCNN1A (sodium channel epithelial 1 subunit alpha)
- SDC1 (syndecan 1)
- SERPING1 (serpin family G member 1)
- SFTPB (surfactant protein B)
- SMC3 (structural maintenance of chromosomes 3)
- SMPDL3B (sphingomyelin phosphodiesterase acid like 3B)
- SMURF2 (SMAD specific E3 ubiquitin protein ligase 2)
- SSTR4 (somatostatin receptor 4)
- STIP1 (stress induced phosphoprotein 1)
- STOM (stomatin)
- TACC1 (transforming acidic coiled-coil containing protein 1)
- TCF25 (TCF25 ribosome quality control complex subunit)
- TCP1 (t-complex 1)
- TFF3 (trefoil factor 3)
- TGFBR2 (transforming growth factor beta receptor 2)
- THUMPD1 (THUMP domain 1 NAT10 acetyltransferase adaptor)
- TOM1L1 (target of myb1 like 1 membrane trafficking protein)
- TOX3 (TOX high mobility group box family member 3)
- TPX2 (TPX2 microtubule nucleation factor)
- TTK (TTK protein kinase)
- TUBB (tubulin beta class I)
- TUBB2B (tubulin beta 2B class IIb)
- UBE2S (ubiquitin conjugating enzyme E2 S)
- UNG (uracil DNA glycosylase)
- USH1C (USH1 protein network component harmonin)
- VEGFA (vascular endothelial growth factor A)
- VIL1 (villin 1)
- XBP1 (X-box binding protein 1)
- ZWINT (ZW10 interacting kinetochore protein)
